# regulation of stem cell proliferation (GO:0072091)

Organism: Drosophila melanogaster
Source: FlyEnrichr library GO Biological Process GeneRIF
Set type: genes linked to the term through PubMed papers that mention both

Genes (14):
ban, erm, dpp, chinmo, BigH1, Piezo, mir-9a, Imp, bam, ey, Syp, fkh, nub, Jarid2
